Therapeutic Target Database, literature-reported target

Drugs by highest clinical status
Terminated: NOX-200 (inhibitor)

Function: Mediates the uptake of a broad range of neutral and cationic amino acids (with the exception of proline) in a Na(+)/Cl(-)-dependent manner.
Synonyms: Solute carrier family 6 member 14; Sodium- and chloride-dependent neutral and basic amino acid transporter B(0+)
Gene: SLC6A14
Target: Amino acid transporter ATB0+ (SLC6A14)
